Organism: Drosophila melanogaster
Source: FlyBase phenotype annotations (phenotypic class, or the anatomical structure affected)
Further genes annotated only to more specific terms: 384

Genes whose perturbation gives this phenotype (386):
- dia: dia<1> PMID:8244010; dia<5> (somatic clone) PMID:17656094
- nanos: nanos<18> PMID:11060247
- Csk: Csk<E481K> (germline clone) PMID:16775001; Csk<D589N> (germline clone) PMID:16775001; Csk<Q156Stop> (germline clone) PMID:16775001
- Su(H): Su(H)<del47> (somatic clone) PMID:11390359
- FCO-A: FCO-A<C91-1>; FCO-A<P12-4>
- egl: egl<1> PMID:1638994; egl<dlc2pt.otu> PMID:15077115; egl<3e> PMID:15077115
- vas (vasa): vas<PH165> PMID:9521895; vas<7> PMID:9521910; vas<15> PMID:9521910; 1 more
- cutlet (cutlet): cutlet<unspecified> PMID:11161570
- Atg7: Atg7<d4> (somatic clone) PMID:19066465
- tho2: tho2<macadamia-19.2> (germline clone) PMID:23450845; tho2<macadamia-27.7> (germline clone) PMID:23450845; tho2<macadamia-46.3> (germline clone) PMID:23450845; 2 more
- pigs: pigs<1> PMID:20150280; pigs<1> (somatic clone) PMID:20150280
- SREBP: SREBP<189> (germline clone) PMID:25802149
- fs(1)2Ca: fs(1)2Ca<A467.1F1> PMID:2517254
- da: da<lyh> PMID:11731451
- zuc: zuc<unspecified> PMID:17543859
- cashew: cashew<29.9> (germline clone) PMID:23450845; cashew<26.5> (germline clone) PMID:23450845; cashew<20.7> (germline clone) PMID:23450845; 1 more
- bru1: bru1<WH> PMID:1783295; bru1<QB> PMID:17067567; bru1<QB> PMID:11309853; 6 more
- gcl (germ cell-less): gcl<NLS> PMID:28743001
- spn-E: spn-E<hls-03987>; spn-E<167R33> PMID:9718674; spn-E<hls-03987> PMID:7590230; 1 more
- RpS3A: RpS3A<a.hs> (heat sensitive) PMID:9393444
- bmm: bmm<1> PMID:37306387
- Cyp6t3: bb<flex-2> (germline clone) PMID:10556072
- dlg1: dlg1<14> (somatic clone) PMID:12642496
- CG43693: coch<MI01960> (somatic clone) PMID:39965028
- trc: trc<K23> (somatic clone) PMID:22413091
- upSET: upSET<e00365> PMID:23177352
- l(1)v451: l(1)v451<1> (germline clone, maternal effect) PMID:6479445
- Phb1: Phb1<13> PMID:8683095
- grl: grl<unspecified> (germline clone) PMID:12874138
- flw: flw<1> (somatic clone) PMID:17656094; flw<6> PMID:17656094; flw<6> PMID:15269282
- lin-28: lin-28<dF30> PMID:24963666
- omelet: omelet<unspecified> (germline clone) PMID:12930750; omelet<146-34> (germline clone) PMID:12930750; omelet<36-63> (germline clone) PMID:12930750
- H: H<mutNLS3NES> (decreased number) PMID:38790181; H<WA> (decreased number) PMID:38790181
- chb: chb<6> PMID:12538517; chb<5> PMID:12538517; chb<S068607> (oogenesis, oogenesis) PMID:10747094
- rhea: rhea<unspecified> (somatic clone) PMID:15852002
- mus301: mus301<660> PMID:7939717; mus301<094> PMID:7939717; mus301<422> PMID:7939717
- noix: noix<16.5> (germline clone) PMID:23450845; noix<20.6> (germline clone) PMID:23450845
- twin: twin<GS8115> PMID:17050620; twin<ry5> PMID:15703281; twin<S3> PMID:15703281; 2 more
- ct: ct<C145> (somatic clone) PMID:9342058; ct<L188> PMID:10471713; ct<hs.PB> PMID:9342058
- IKKepsilon: IKKε<alice> (germ-line clone) PMID:16540511; IKKε<1> (germ-line clone) PMID:16540511
- psq: psq<X1-36> (maternal effect) PMID:8306882; psq<02403> PMID:8306882; psq<j13B6> PMID:8306882; 4 more
- Lint-O: Lint-O<KO> PMID:35993198
- 4B7-11: 4B7-11<4B7-11> (germline clone) PMID:12874138
- smo: smo<unspecified> (somatic clone) PMID:10769240
- Ae2: Ae2<1> PMID:31071312; Ae2<2> PMID:31071312
- swa: swa<VA11> PMID:24677508
- mio: mio<2> (germline clone) PMID:25512509; mio<2> PMID:14973288
- Rok: Rok<2> (somatic clone) PMID:17656094
- sip: sip<1> PMID:11973305; sip<2> PMID:11973305; sip<3> PMID:11973305
- ecd: ecd<2> (germline clone) PMID:15128659; ecd<1>; ecd<1> PMID:11163181
- asp: asp<1> PMID:15242765; asp<DD4> PMID:15242765
- sosie: sosie<c03947> PMID:23213377; sosie<f00514> PMID:23213377; sosie<4> PMID:23213377
- Elp6: Elp6<2> PMID:20473032
- uncl: uncl<10> (germline clone, maternal effect) PMID:2499511
- apt: apt<KG05830> (oogenesis stage S10) PMID:18477455; apt<167> (oogenesis stage S10, somatic clone) PMID:18477455; apt<tdf-PΔ3> (oogenesis stage S10, somatic clone) PMID:18477455; 3 more
- GatA: GatA<50> (germline clone) PMID:12930750; GatA<112> (germline clone) PMID:12930750
- RhoGAP15B: RhoGAP15B<ΔGAP> PMID:38688282
- Tdrd3: Tdrd3<KO1> (decreased number) PMID:40184251
- Lint-1: Lint-1<1> (heat sensitive) PMID:29511022
- aPKC: aPKC<k06403> (germline clone) PMID:11734648; aPKC<as4> (drug conditional) PMID:30635282
- Mettl3: Mettl3<c1> PMID:21873203
- vret: vret<70> PMID:21831924; vret<39> PMID:21831924; vret<46> PMID:21831924
- nau: nau<armGFP> PMID:17376873
- tamo: tamo<SM183> PMID:12653959
- Dp1 (Dodeca-satellite-binding protein 1): Dp1<15.1> PMID:15380062
- Dronc: Dronc<I24> PMID:17464325; Dronc<I29> (germline clone) PMID:17464325
- Cul2: Cul2<EY09124> PMID:21869472
- fs(1)se (female sterile (1) small eggs): fs(1)se<1>
- RpS3: RpS3<prv9> PMID:9539436
- qua: qua<11> PMID:8044841; qua<10> PMID:8044841; qua<12> PMID:8044841; 2 more
- pbl: pbl<3> PMID:38688282
- ATPCL: Acly<GD3552> PMID:28396508
- Stat92E: Stat92E<j6C8> PMID:14536057; Stat92E<j6C8> (somatic clone) PMID:11830571
- dsx: dsx<43> PMID:8601491
- DNaseII (Deoxyribonuclease II): DNaseII<lo> (oogenesis stage S14) PMID:19557011; DNaseII<lo> (conditional) PMID:19557011; DNaseII<lo> (germline clone, oogenesis stage S14) PMID:19557011
- Chsy: Chsy<2> PMID:37694610
- FCE-G: FCE-G<Q4-4> (somatic clone)
- mTor: mTor<ΔP> (germline clone) PMID:25512509
- Delta: Delta<M1> (somatic clone) PMID:11390359; Delta<M1> (germline clone) PMID:11390359; Delta<M> (germline clone) PMID:14536057; 2 more
- cher: cher<EPSΔ5> PMID:12885568; cher<EPSΔ5> PMID:10477759; cher<EPSΔ12.1> PMID:10477759; 5 more
- l(1)1070: l(1)1070<1070> (maternal effect, somatic clone) PMID:9584125
- l(1)ml: l(1)ml<1> (maternal effect) PMID:6479445
- bip: bip<653>
- Taf1: Taf1<EP421> PMID:10655500; Taf1<S-625> PMID:10655500
- Dnaaf5: Dnaaf5<63-500> (germline clone) PMID:12930750; Dnaaf5<212> (germline clone) PMID:12930750; Dnaaf5<150> (germline clone) PMID:12930750
- fs(1)K10: fs(1)K10<1> PMID:8647437; fs(1)K10<13> PMID:8518190
- ph-p: ph-p<lac> PMID:14993188
- Vps13 (Vacuolar protein sorting 13): Vps13<null> PMID:32994170; Vps13<c03628> PMID:32994170
- CG11596: unmet<KO> PMID:38514639
- udd: udd<1> PMID:35037046
- FCE-E: FCE-E<O97> (somatic clone)
- Nop60B: Nop60B<1> PMID:10087258
- gevuinanut: gevuinanut<46.3> (somatic clone) PMID:23450845
- awd: awd<KRS6> PMID:19581292; awd<RNAi.hs> (heat sensitive) PMID:19581292
- eIF4A: eIF4A<pecan-19.6> (germline clone) PMID:23450845
- PCNA: PCNA<B1> (oogenesis, oogenesis) PMID:10747065; PCNA<2735> (oogenesis, oogenesis) PMID:10747065
- fng: fng<a.hs> (heat sensitive) PMID:11034906; fng<52> PMID:11493544; fng<13> (somatic clone) PMID:12399305; 3 more
- PGRP-LB: PGRP-LB<Δ> (adult stage, conditional) PMID:29398649
- fs(3)G2: fs(3)G2<1>
- Tm1 (Tropomyosin 1): Tm1<delC> PMID:27802167
- Fs(2)Ugr: Fs(2)Ugr<1>
- hfp: hfp<unspecified> PMID:11879639; hfp<9> PMID:11879639; hfp<13> PMID:11879639
- InR: InR<353> (germline clone) PMID:16099985; InR<E19> (germline clone) PMID:16099985; InR<339> (germline clone) PMID:16099985
- Apc2: Apc2<N175K> PMID:11862214; Apc2<ΔS> PMID:11084333
- FCE-B: FCE-B<K9> (somatic clone)
- over-easy: over-easy<63-5> (germline clone) PMID:12930750; over-easy<18-12> (germline clone) PMID:12930750
- Ero1L: Ero1L<23T> PMID:18809725
- Ets97D: Ets97D<8C5-5> (germline clone) PMID:12874138
- csw: csw<817> (maternal effect, somatic clone) PMID:9584125; csw<667> (maternal effect, somatic clone) PMID:9584125
- Lnk: Lnk<d07478> PMID:22328499
- bun (bunched): bun<unspecified> (somatic clone) PMID:16223477
- tj: tj<PL3> PMID:28542174
- E(z): E(z)<12> PMID:2341036
- Pabp2: Pabp2<6> (oogenesis stage S8) PMID:16198293
- RanBPM: RanBPM<ΔN> PMID:18762575; RanBPM<CB-6232-3> PMID:18762575; RanBPM<Δ> PMID:18762575
- Syx13: Syx13<ff16> PMID:11732848
- l(1)10Bg: l(1)10Bg<4> (germline clone, maternal effect) PMID:6479445
- abs: abs<14B> (heat sensitive) PMID:10607561
- dare: dare<5>
- arm: arm<3> PMID:8698810; arm<1> (germline clone) PMID:9425166
- glo: glo<162x> (germline clone) PMID:19013444
- pelo: pelo<1> PMID:16280348
- Hsf: Hsf<1> PMID:9171358
- Nup44A: Nup44A<Δ15> PMID:25512509; Nup44A<Δ15> PMID:21521741
- rn: rn<10> PMID:2496007; rn<23> PMID:2496007; rn<X49> PMID:2496007; 5 more
- aurB: aurB<1689> PMID:23948252
- spin: spin<1> (oogenesis stage S14) PMID:19557011; spin<1> (germline clone, oogenesis stage S14) PMID:19557011; spin<k09905> (germline clone, oogenesis stage S14) PMID:19557011; 2 more
- unc-45: unc-45<6C3-11> (germline clone) PMID:12874138
- Gmd: Gmd<brazilnut-10.8> (somatic clone) PMID:23450845; Gmd<brazilnut-17.6> (somatic clone) PMID:23450845
- mago: mago<1> (germline clone) PMID:9272960
- vih: vih<ΔN-9> PMID:34186008; vih<ΔN-4> PMID:34186008
- FCE-D: FCE-D<N87-4> (somatic clone)
- stwl: stwl<262708> (adult stage) PMID:11940096; stwl<UY823> PMID:16456582
- sqd: sqd<j4B4> (germline clone) PMID:16291786
- lsn: lsn<NN31> (somatic clone) PMID:19571114
- Six4: Six4<108> (somatic clone) PMID:27836963
- Kap-alpha3: l(3)S033513<S033513> PMID:10882518
- upd1: upd1<hs.PM> PMID:11830571
- CycE: CycE<hs.II> PMID:12737805; CycE<01672> PMID:8843202; CycE<hs.PR> PMID:12737805; 1 more
- Ctr9: Ctr9<KO> (germline clone, oogenesis) PMID:27678520
- Pen: Pen<D14> PMID:12435357; Pen<D14> (germline clone) PMID:12435357
- Iml1: Iml1<1> (germline clone) PMID:27672113
- egg (eggless): egg<1473> (germline clone) PMID:19750210
- abz: abz<unspecified> (germline clone) PMID:12874138
- RpS2: RpS2<P> PMID:26807849
- Lar: Lar<bola1> PMID:11688569; Lar<bola2> PMID:11688569
- emc: emc<1> (somatic clone) PMID:15539491; emc<as.hs> PMID:16026970
- Diap1: Diap1<UASp.cPa> (nutrition conditional) PMID:22992958
- Rbp9: Rbp9<P2567> PMID:10082516; Rbp9<Δ105> PMID:10774748; Rbp9<Δ1> PMID:10082516; 3 more
- fu: fu<52> PMID:16516445; fu<52> PMID:12163413; fu<41> PMID:16516445; 4 more
- Pgd: Pgd<n10> (germline clone, maternal effect) PMID:6479445
- qm: qm<5R4> (germline clone) PMID:24531791
- mei-P26: mei-P26<mfs1> PMID:10924472; mei-P26<fs1> PMID:10924472
- l(3)mbt: l(3)mbt<GM76> (somatic clone) PMID:29511022
- fs(3)G3: fs(3)G3<1>
- Cf2: Cf2<s.hs> PMID:8647437; Cf2<a.hs> PMID:8647437
- glissade: glissade<unspecified> (germline clone) PMID:12874138
- Pxt: Pxt<EY03052> PMID:36875757; Pxt<unspecified> PMID:37306387; Pxt<f01000> PMID:36875757; 1 more
- FCE-F: FCE-F<P27-3> (somatic clone)
- enok: enok<1> (germline clone, oogenesis, progressive) PMID:11231125
- mfs(3)G: mfs(3)G<1>
- spir: spir<1> PMID:8647437; spir<1> (maternal effect) PMID:2514120; spir<5> (maternal effect) PMID:2514120; 1 more
- capu: capu<2> PMID:10471713; capu<1> PMID:10471713; capu<1> PMID:24089467; 3 more
- ctp: ctp<ins3> PMID:8628263; ctp<exc6> PMID:8628263; ctp<exc3> (somatic clone) PMID:15077115; 3 more
- Msp300: Msp300<sz75> (maternal effect, germ-line clone) PMID:16337624
- sunny-side-up: sunny-side-up<133-46> (germline clone) PMID:12930750; sunny-side-up<114-11> (germline clone) PMID:12930750
- Bruce: Bruce<e00984> PMID:20713604; Bruce<E81> PMID:20713604; Bruce<E16> PMID:18794330; 2 more
- eff: eff<8> PMID:10644410; eff<RK1859> PMID:10644410
- Past1: Past1<110-1> PMID:19174465; Past1<60-4> PMID:19174465
- glob1: glob1<KG06649> PMID:27503269; glob1<KG06649> (germline clone) PMID:27503269
- neb: neb<24-O> PMID:9230081
- Nprl2: Nprl2<1> (germline clone) PMID:27672113
- CG14545: bbn<null> (decreased number) PMID:40663062; bbn<N-HA> PMID:40215271
- sktl: sktl<Δ15> (germline clone) PMID:9832529
- FCE-H: FCE-H<Q62-1> (somatic clone)
- par-6: par-6<Δ226> (germline clone) PMID:11516655
- nclb: nclb<2> (oogenesis stage S5, somatic clone) PMID:21752937; nclb<2> (oogenesis stage S5) PMID:21752937; nclb<1> (oogenesis stage S5) PMID:21752937
- mip120: mip120<67> PMID:17403774
- lok: lok<p6> (oogenesis, oogenesis) PMID:31391501
- Strica: Strica<2> PMID:17464325; Strica<3> PMID:17464325
- r2d2: r2d2<1> PMID:18299191
- su(Hw): su(Hw)<V> PMID:7916729
- Su(fu): Su(fu)<LP> PMID:11526072
- FCE-A: FCE-A<D3-2> (somatic clone)
- rad201: rad201<1> PMID:11517763
- Rap1: Rap1<rvB1> PMID:9927420
- mael: mael<r15> PMID:9409682; mael<M391> PMID:9409682; mael<r20> PMID:9409682
- cacahuete: cacahuete<48.1> (germline clone) PMID:23450845
- cpa: cpa<69E> (germline clone) PMID:19576200
- su(f): su(f)<8> (heat sensitive) PMID:10354470
- fs(1)259: fs(1)259<259> PMID:11156616
- Top3beta: Top3β<26> (decreased number) PMID:40184251
- PAPLA1: PAPLA1<1> PMID:28422159
- Egfr: Egfr<t1> PMID:7791898; Egfr<top-CA> PMID:7791898; Egfr<f24> PMID:7791898; 1 more
- piwi: piwi<2> PMID:11463375
- Aatf: Aatf<nutmeg-21.3> (germline clone) PMID:23450845; Aatf<nutmeg-29.3> (germline clone) PMID:23450845
- N: N<55e11> PMID:14536057; N<l1N-ts1> PMID:11034906; N<l1N-ts1> PMID:9342058; 5 more
- Vps2: Vps2<PP6> (somatic clone) PMID:19571114
- Eato: Eato<f02254> PMID:29295819; Eato<MI14571> PMID:29295819
- Marf1: Marf1<KO321> PMID:32243476
- l(1)7Df: l(1)7Df<3> (germline clone, maternal effect) PMID:6479445
- shu: shu<2> (germline clone) PMID:10978289; shu<1> (germline clone) PMID:10978289
- Src64B: Src64B<ko> PMID:16775001; Src64B<Δ17> (germline clone); Src64B<PI> (germline clone); 6 more
- lky: lky<KO> PMID:36342916
- milt: milt<k14514b> (germ-line clone) PMID:16887820; milt<EY01559> (germ-line clone) PMID:16887820; milt<k06704> (germ-line clone) PMID:16887820
- sbr: sbr<mgln> (germline clone) PMID:11779805
- Usp8: Usp8<KO> (germline clone) PMID:35587967
- ovo: ovo<D2> PMID:7713427; ovo<D2> PMID:1657701; ovo<D2> PMID:2116356; 36 more
- Pkn: Pkn<1T> (germline clone) PMID:25131196; Pkn<06736> (germline clone) PMID:25131196; Pkn<2T> (germline clone) PMID:25131196
- Nup154: Nup154<tlp1> PMID:9732281; Nup154<01501> PMID:9732281; Nup154<zk-1> PMID:10511559; 1 more
- pea: pea<c89> (germline clone) PMID:24244416
- asun: asun<d93> PMID:24333177
- egr: egr<3> (nutrition conditional) PMID:22992958
- pum: pum<01688> PMID:10471709; pum<unspecified> PMID:14660550
- fry: fry<O31> (somatic clone) PMID:22413091
- lola: lola<5D2> (germline clone) PMID:17336958; lola<ORC4> (germline clone) PMID:17336958; lola<00642> (germline clone) PMID:17336958; 2 more
- Rpp30: Rpp30<18.2> PMID:23450845; Rpp30<18.2> (germline clone) PMID:23450845; Rpp30<18.2> (germline clone) PMID:26471728
- otu: otu<14> PMID:9344535; otu<7> PMID:7286449; otu<5> PMID:9344535; 4 more
- Pcyt1: Pcyt1<unspecified> (germline clone, somatic clone) PMID:14597574; Pcyt1<99> PMID:14597574; Pcyt1<BN81> PMID:14597574
- Lis-1: Lis-1<G10.14> (germline clone) PMID:10498683
- ptc (patched): ptc<16> (germline clone) PMID:11463375
- Pi3K21B: Pi3K21B<e02926> (germline clone) PMID:23450845
- sqh: sqh<A21.Tag:FLAG> (germline clone) PMID:9927594; sqh<AX3> (somatic clone) PMID:17656094; sqh<AX3> (germline clone) PMID:9412474; 2 more
- ncn: ncn<unspecified>
- shg: shg<k03401> PMID:16129787; shg<R69> (somatic clone) PMID:9971747; shg<R69> (somatic clone) PMID:16129787
- Dhc64C: Dhc64C<3-2> PMID:15292454; Dhc64C<6-12> PMID:15292454
- l(2)gl: l(2)gl<ts3> PMID:10410900; l(2)gl<ts3> PMID:8681808; l(2)gl<27S3> (somatic clone) PMID:25484294; 2 more
- CycG: CycG<CreD> (oogenesis, oogenesis) PMID:26963612
- S: S<Kojak>; S<Kojak> PMID:10068471
- Acf: Acf<2> PMID:26851213; Acf<1> PMID:26851213; Acf<Tag:TY1,EGFP,Tag:FLAG> PMID:26851213; 1 more
- msn: msn<172> (somatic clone) PMID:22413091
- kuz: kuz<soynut-46.10> (somatic clone) PMID:23450845
- crc: crc<MI02300-GFSTF.1> (decreased number) PMID:38457339; crc<MI02300-GFSTF.1> PMID:34919148
- alpha-Cat: α-Cat<1> (somatic clone) PMID:22266901
- me31B: me31B<Δ1> (germline clone) PMID:11546740; me31B<Δ2> (germline clone) PMID:11546740
- stil: stil<1> PMID:8754283; stil<2> PMID:8754283; stil<3> PMID:8754283
- sn (singed): sn<S289N> PMID:9405306; sn<28> PMID:9405306
- Inx2: Inx2<FA42> PMID:22001874; Inx2<A> (somatic clone) PMID:39965028
- baz: baz<815-8> (germline clone) PMID:11516655; baz<unspecified> (germline clone) PMID:11734648
- Rab6: Rab6<D23D> (germline clone) PMID:17329360
- usp: usp<4> (germline clone) PMID:6479445
- kel: kel<ΔNTR.UASp> PMID:30559276; kel<neo2> PMID:8601614; kel<DE1> PMID:15979065
- Su(dx): Su(dx)<JD> PMID:38785929; Su(dx)<sp> PMID:38785929
- Hel25E: Hel25E<3> (germline clone) PMID:9215899
- nut: nut<16.1> (germline clone) PMID:23450845; nut<29.4> (germline clone) PMID:23450845
- Pi3K92E: Pi3K92E<unspecified> (germline clone) PMID:23450845
- Scm: Scm<D1> PMID:14993188
- Hecw: Hecw<CI> PMID:34531401; Hecw<KO> PMID:34531401
- Hmr: Hmr<EY12237> PMID:19153254
- fs(2)A17: fs(2)A17<unspecified> PMID:8223255; fs(2)A17<unspecified> PMID:3932660
- fs(1)18Da (fs(1)18Da): fs(1)18Da<A275.2F1> PMID:2517254
- poached: poached<unspecified> (germline clone) PMID:12930750
- CycB: CycB<Δ.Tag:HA> PMID:10644410
- drpr: drpr<Δ5> PMID:29295819; drpr<Δ5> (nutrition conditional) PMID:22992958; drpr<Δ5> (germline clone, nutrition conditional) PMID:22992958
- spn-A: spn-A<3> PMID:9362456
- Wnt4: Wnt4<unspecified> PMID:11970894
- loqs: loqs<f00791> PMID:15985611
- wash: wash<Δ185> PMID:29549166
- CycA: CycA<Δ.Tag:HA> PMID:10644410; CycA<hs.PK> PMID:14623823; CycA<hs.PK> PMID:10644410
- cic: cic<9> PMID:35881788; cic<8> PMID:35881788; cic<7> (germline clone) PMID:35881788
- snf: snf<148> PMID:12490553
- lic: lic<H6> PMID:10364162; lic<G24> PMID:10364162
- dnc: Pde4<dnc-M14> PMID:11319866; Pde4<dnc-2> PMID:11319866
- mei-9: mei-9<a> PMID:11517763
- pita: pita<1> (germline clone) PMID:14704173; pita<3> (germline clone) PMID:14704173; pita<08859> (germline clone) PMID:14704173
- Atg1: Atg1<Δ3D> (somatic clone) PMID:19066465; Atg1<Δ3D> (germline clone, oogenesis stage S14) PMID:19557011; Atg1<Δ3D> (germline clone, nutrition conditional) PMID:18794330
- mam: mam<8> (somatic clone) PMID:19474148
- toc: toc<P> PMID:9362455; toc<PR3> PMID:9362455; toc<PR24> PMID:9362455; 2 more
- CG15570: CG15570<MI06763> PMID:32690584
- Cul5: Cul5<EY21463> PMID:20140218; Cul5<EY00051> PMID:20140218
- shot: shot<3> (somatic clone) PMID:14517208
- sax: sax<5> (germline clone) PMID:8625842; sax<ΔIC.1.hs> PMID:8625842; sax<1rv5> PMID:8625842
- par-1 (par-1): par-1<W3> (germline clone) PMID:10830165; par-1<W3> (germline clone) PMID:11245586
- mirr: mirr<6D1> PMID:10742112
- Trl: Trl<R85>; Trl<13C> PMID:11785286; Trl<s2325> PMID:11785286; 1 more
- Cip4: Cip4<Δ32> PMID:25413347
- RpS5b: RpS5b<G5346> PMID:31551467; RpS5b<CRISPR> (oogenesis stage S7) PMID:34495316; RpS5b<CRISPR> (oogenesis stage S8) PMID:34495316; 1 more
- Tbh: Tbh<nM18> PMID:26473732
- Ctps: Ctps<e01207> (germline clone) PMID:23459760; Ctps<d06966> (germline clone) PMID:23459760
- Pten (Phosphatase and tensin homolog): Pten<dj189> (cell non-autonomous, somatic clone) PMID:39965028
- Mer (Merlin): Mer<3> (posterior & follicle cell, somatic clone, rescuable maternal effect, cell non-autonomous) PMID:11171392; Mer<ts1> (posterior & follicle cell, supernumerary, conditional ts) PMID:11171392
- LanA: LanA<9-32> (germline clone) PMID:11688569
- BicD: BicD<r5> (cell non-autonomous, germline clone) PMID:11254350; BicD<almond-28.3> (germline clone) PMID:23450845; BicD<almond-14.4> (germline clone) PMID:23450845; 14 more
- spoon: spoon<mdi-1> PMID:27053724
- Sce: Sce<1> (somatic clone) PMID:14993188
- fs(1)513: fs(1)513<1>
- pistachio-26F: pistachio-26F<32.1> (germline clone) PMID:23450845; pistachio-26F<32.1> (cell non-autonomous, somatic clone) PMID:23450845
- Doa: Doa<12-44> (germline clone) PMID:12930750; Doa<3B> (germline clone) PMID:12930750
- RpL10Ab: RpL10Ab<c03865> (germline clone) PMID:21726559; RpL10Ab<CB02653> (germline clone) PMID:21726559; RpL10Ab<KG09231> (germline clone) PMID:21726559
- fs(1)217: fs(1)217<217> PMID:11156616
- l(2)gd1: l(2)gd1<d7> (germline clone) PMID:25647097
- drd: drd<1> PMID:18719404
- Psn: Psn<C1> (somatic clone) PMID:11390359
- DCP1: DCP1<442P> (germline clone) PMID:16678775
- era: era<unspecified> (germline clone) PMID:12874138
- ALiX: ALiX<3> PMID:25635693; ALiX<f03094> PMID:25635693
- FCE-C: FCE-C<N81> (somatic clone)
- hh (hedgehog): hh<4> PMID:8620839; hh<hs.PI> PMID:11688569; hh<11> PMID:8620839; 2 more
- Sec6: Sec6<125> (germline clone, oogenesis stage S6) PMID:15897260; Sec6<175> (germline clone, oogenesis stage S6) PMID:15897260; Sec6<20> (germline clone, oogenesis stage S6) PMID:15897260; 3 more
- dome: dome<PL100> PMID:12403714
- Fmr1: Fmr1<Δ113M> PMID:34531401; Fmr1<3> PMID:19306863
- slmb: slmb<unspecified> (somatic clone) PMID:15857915; slmb<unspecified> (germline clone) PMID:15857915
- frk: frk<6F2-18> (germline clone) PMID:12874138
- Brca2: Brca2<KO> PMID:30207912
- hard-boiled: hard-boiled<32-3> (germline clone) PMID:12930750; hard-boiled<46-6> (germline clone) PMID:12930750; hard-boiled<52-22> (germline clone) PMID:12930750
- Drep1 (DNA fragmentation factor-related protein 1): Drep1<P> (conditional) PMID:19557011; Drep1<P> (oogenesis stage S14) PMID:19557011
- CG12128: ptch<7-7> PMID:39671501
- BEAF-32: BEAF-32<AB-KO> PMID:17435231
- hts: hts<Δ100.αTub84B> PMID:32883702; hts<1>; hts<1> PMID:15292454; 1 more
- trou: trou<9E4-15> (germline clone) PMID:12874138
- Ppat-Dpck: Ppat-Dpck<43>
- lncRNA:flam: piRNA:flam<KG00476> PMID:17277359; piRNA:flam<BG02658> PMID:17277359; piRNA:flam<py+P> PMID:17277359
- Gprk2: Gprk2<06936> PMID:9217001
- Vps28: Vps28<B9> (somatic clone) PMID:19571114; Vps28<A2> (somatic clone) PMID:19571114; Vps28<D2> (somatic clone) PMID:19571114
- fs(1)Yb: fs(1)Yb<M104-1> PMID:10101118; fs(1)Yb<M104-1> PMID:7635286; fs(1)Yb<M104-3> PMID:7635286; 2 more
- mamo: mamo<SVA53> (germline clone) PMID:31799425
- chico: chico<1> PMID:11180967
- ttk: ttk<twp> (maternal effect) PMID:12490195
- Ras85D (Ras oncogene at 85D): Ras85D<05703> PMID:8978043
- Gpdh1: Gpdh1<A10> PMID:35536221
- sorc: sorc<4E5-2> (germline clone) PMID:12874138
- hup: hup<2>; hup<3>
- dor: dor<4> (oogenesis stage S14) PMID:19557011
- mys: mys<968> (somatic clone) PMID:9584125
- vnc: vnc<14>; vnc<14> PMID:20882681; vnc<2>
- cni: cni<CF5> PMID:10330486; cni<1> PMID:10330486; cni<AA12> PMID:7791898; 1 more
- hep (hemipterous): hep<r75> (anterior, somatic clone) PMID:11543614
- mdy: mdy<QX25> PMID:37306387; mdy<QX25> PMID:11973306
- l(1)EN8: l(1)EN8<1> (germline clone, maternal effect) PMID:6479445
- LIMK1: LIMK1<agn-ts3> (heat sensitive) PMID:10471713
- Nprl3 (Nitrogen permease regulator-like 3): Nprl3<1> (germline clone) PMID:27672113
- Dyro: Dyro<Δ6> (absent, somatic clone - tissue specific) PMID:40891079; Dyro<Δ6> PMID:33319966
- Chc: Chc<3> (germline clone) PMID:20226669
- Wdr59 (WD repeat domain 59): Wdr59<1> (germline clone) PMID:36577058
- Hcf: Hcf<HR1> PMID:22174740
- fs(1)164: fs(1)164<164> PMID:11156616
- fs(1)124: fs(1)124<124> PMID:11156616
- Rab11: Rab11<ΔFRT> (somatic clone) PMID:26960923; Rab11<ETo11> (germline clone) PMID:11454766; Rab11<EP3017> (germline clone) PMID:11454766
- Dcp-1 (Death caspase-1): Dcp-1<UASp.cHa> PMID:22992958; Dcp-1<3> (nutrition conditional) PMID:22992958; Dcp-1<Prev1> (nutrition conditional) PMID:22992958; 3 more
- RhoGAP19D: RhoGAP19D<unspecified> PMID:33646271
- Sema5c: Sema5c<K175> PMID:30827914
- Ykt6: Ykt6<C> (germline clone) PMID:34856414
- sesB: sesB<9Ed-6> (germline clone, maternal effect) PMID:6479445; sesB<org> (nutrition conditional) PMID:24862573
- alphaTub84B: αTub84B<K40A> PMID:36342916
- Wdr24: Wdr24<1> (cell autonomous, germline clone) PMID:27166823
- kug: kug<58D> (cell non-autonomous, somatic clone) PMID:19906848; kug<103C> PMID:19906848; kug<58D> PMID:19906848; 2 more
- sov: sov<2> PMID:10525184; sov<EA42> (germline clone) PMID:31558581
- chic: chic<07886> PMID:10471713; chic<unspecified> PMID:23213377; chic<11> PMID:15979065; 1 more
- pinenut: pinenut<43.1> (somatic clone) PMID:23450845; pinenut<46.2> (somatic clone) PMID:23450845
- alpha-Spec: α-Spec<rg41> (somatic clone) PMID:9053311
- Pka-C1: Pka-C1<B3> (germline clone) PMID:7528157; Pka-C1<H2> (germline clone) PMID:7528157
- cup: cup<16> PMID:9118812; cup<1> PMID:9118812; cup<04506> PMID:9118812; 20 more
- bob: bob<8-37> (germline clone) PMID:12930750
- par: par<X1122> (maternal effect, heat sensitive) PMID:6809528
- Dlic (Dynein light intermediate chain): Dlic<unspecified> (germline clone) PMID:18799620
- cta: cta<5> PMID:10556060
- ap: ap<4> PMID:12530223
- tsu: tsu<Δ3-5> (germline clone) PMID:17628520
- Lam (Lamin): Lam<ex98> (germline clone) PMID:11533666; Lam<04643> (germline clone) PMID:11533666; Lam<sz18> (germline clone) PMID:11533666; 3 more
- TER94: TER94<03775> (germline clone) PMID:10656772
- Btk: Btk<k00206>; Btk<k05610>; Btk<k00206> (germ-line clone) PMID:15979065
- bam: bam<1> PMID:7600970; bam<1> PMID:2279698
- shrb: shrb<O3> PMID:25647097; shrb<EY05194> PMID:25647097; shrb<G5> PMID:25647097
- mxc: mxc<1> PMID:28306023; mxc<G9> PMID:28306023; mxc<G43> PMID:28306023; 6 more
- Dsor1: Dsor1<756> (maternal effect, somatic clone) PMID:9584125
- wuho: wuho<7> PMID:16762337
- grk: grk<ΔFRT> PMID:21103393; grk<3> PMID:8647437; grk<3> PMID:8812107; 2 more
- pcm: pcm<3> (oogenesis stage S9); pcm<5> (oogenesis stage S9)
- cathD: cathD<21> (oogenesis stage S14) PMID:19557011; cathD<6> (oogenesis stage S14) PMID:19557011; cathD<24> (oogenesis stage S14) PMID:19557011; 1 more
- RabX1: RabX1<KG06805> (somatic clone) PMID:26960923; RabX1<KG06805> PMID:26960923
- fs(3)G5 (female sterile (3) G5): fs(3)G5<1>
- nuss: nuss<43.7> (germline clone) PMID:23450845; nuss<29.5> (germline clone) PMID:23450845
- dic: dic<1> PMID:11245582
- rin: rin<3> PMID:24069162
- egh: egh<27> (germline clone, maternal effect) PMID:6479445; egh<3> (germline clone) PMID:9012507; egh<7> (germline clone) PMID:9012507; 3 more
- EcR: EcR<R344Q> (heat sensitive) PMID:10757764; EcR<A483T> PMID:10498692; EcR<M554fs> (heat sensitive) PMID:10757764; 3 more
- spno (supernova): spno<A42> PMID:28306120; spno<rev6> PMID:28306120
- dpp: dpp<BP.hs> PMID:8898240
- enc: enc<OO6> PMID:8565840; enc<Z3> PMID:8565840; enc<BB129>; 17 more
- park: park<P23> PMID:20869429
- teg: teg<1>
- Mad: Mad<12> PMID:9502724
- Vps25: Vps25<A3> (somatic clone) PMID:19571114
- Hrb27C: Hrb27C<10B2-9> (germline clone) PMID:15130488; Hrb27C<5A2-6> (germline clone) PMID:15130488; Hrb27C<7E7-18> (germline clone) PMID:15130488
- Su(var)2-1: Su(var)2-1<ds> PMID:31950239
- AstC: AstC<1> (decreased number, oogenesis) PMID:33479181

Phenotype: egg chamber
Female germline cyst that forms as the 16-cell cyst moves posteriorly through the germarium, becoming encapsulated in follicle cells (Spradling, 1993). Its formation is completed in germarium region 3, where it buds off from the germarium and progresses posteriorly along the ovariole (Spradling, 1993, Reichmann and Ephrussi, 2001).
Identifier: FBbt:00004894
Synonyms: follicle; germarium derived egg chamber
Parent terms: is a female germline cyst
Child terms with annotated genes: nurse cell (202); oocyte (322); follicle cell (373); oocyte associated follicular epithelium (21); nurse cell associated follicular epithelium (14)
